Organism: Caenorhabditis elegans
Source: WormCat

Genes (10):
- hcp-2 (HoloCentric chromosome binding Protein)
- mis-12 (uncharacterized protein)
- kbp-2 (Mediator of RNA polymerase II transcription subunit 21)
- kbp-1 (KNL (kinetochore null) Binding Protein)
- rod-1 (Kinetochore-associated protein rod-1)
- kbp-3 (Kinetochore-binding protein 3)
- zwl-1 (Protein zwilch homolog)
- kbp-5 (KNL (kinetochore null) Binding Protein)
- czw-1 (Centromere/kinetochore protein zw10 homolog)
- kbp-4 (KNL (kinetochore null) Binding Protein)

Category: Cell cycle: chromosome dynamics: kinetochore protein
